ZNF197-AS1
Homo sapiens, Enrichr library lncHUB lncRNA Co-Expression

Set type: genes whose expression correlates most with the named gene across public RNA-seq samples
Resource: https://amp.pharm.mssm.edu/lnchub/

Genes (100):
PRTFDC1, SYT11, GRIK5, RFX4, ORC4, CCDC88A, ZNF660, BBS2, ZNF445, UBE2E1, ZNF559-ZNF177, FAM216A, GABARAPL2, QKI, ZNF843, RRAGB, NSL1, MIR9-1HG, SMARCD3, DCLK2, RFTN2, ZNF853, FAM229B, ZDHHC15, SCRG1,
RAB28, TRIM9, ZSCAN26, GPR173, TMEFF1, ZKSCAN7, FAM168A, MSANTD4, PGBD4, RAB41, SCD5, GPM6A, GFAP, EXOG, RFXAP, FEZ1, TSLIG2, ID4, IP6K1, ZNF835, ZNF627, PURG, C3orf18, TUBA1A, CLCN6,
TBC1D5, ZNF620, BAALC, SALL2, CLASP2, NCAM1, CDKL3, THAP10, DNAJC18, CGRRF1, TUBB2B, ZNF382, CACNG7, EFCAB7, POMGNT2, WDR48, SRGAP3, CHST10, GPM6B, SCHIP1, GPATCH11, ACYP2, CRBN, METTL6, YWHAE,
ZNF461, ZNF709, COA5, ASB3, ZNF501, LYRM7, NIM1K, PACRGL, ZNF439, OSGEPL1, IQCJ-SCHIP1, ZNF177, EXTL2, MSI2, ZFP3, ATAT1, PTPRA, PFN2, ZNF512, ZNF677, EIF1B, ZNF708, PPP2R2B, MED28, SLC35A5
